Disease: ectodermal dysplasia 14
Species: Xenopus laevis
Database: Alliance of Genome Resources disease annotations
Description: An ectodermal dysplasia characterized by scalp hypotrichosis and hypodontia that has material basis in homozygous or compound heterozygous mutation in the TSPEAR gene on chromosome 21q22.3.
Identifier: DOID:0111662
Synonyms: ECTD14; ECTN14; ECTODERMAL DYSPLASIA 14, HAIR/TOOTH TYPE WITH OR WITHOUT HYPOHIDROSIS; Ectodermal dysplasia-14 of the hair/tooth type; hypohidrotic/hair/tooth/nail type; TSPEAR-related disorder of tooth and hair follicle morphogenesis
Parent terms: is a autosomal recessive disease; is a ectodermal dysplasia
Evidence codes: IEA electronic annotation

Associated genes (2):
- tspear.L (thrombospondin-type laminin G domain and EAR repeats L homeolog): implicated via orthology, IEA based on TSPEAR (Hsa)
- tspear.S (thrombospondin-type laminin G domain and EAR repeats S homeolog): implicated via orthology, IEA based on TSPEAR (Hsa)
